Organism: Homo sapiens
Source: Probes & Drugs

Targets (6):
- AURKA (aurora kinase A): biochemical pActivity 6.93
- CCNB1 (cyclin B1): biochemical pActivity 6.32
- JAK2 (Janus kinase 2): biochemical pActivity 5.24
- ABL1 (ABL proto-oncogene 1, non-receptor tyrosine kinase): biochemical pActivity 6.15
- CDK1 (cyclin dependent kinase 1): biochemical pActivity 6.32
- SRC (SRC proto-oncogene, non-receptor tyrosine kinase): biochemical pActivity 8.48

Compound: PD070153
